# GIV 1

Organism: Homo sapiens
Source: Enrichr library Enrichr Users Contributed Lists 2020
Set type: gene lists contributed by users
Resource: https://maayanlab.cloud/Enrichr

Genes (75):
ACTN1 AKIRIN2 ALLC ARHGAP32 ARRB2 ASGR1 CAMTA2 CASS4 CD82 CGA CSTF1 CXCL16 DCDC2C DEK DLG4 DNAJC24 DVL2 EGFLAM ETS1 EXD2 FAM8A1 FAXC FBXL4 GALNT16 GCNT7
GLTPD2 GP1BA GPR39 GPS2 GRIK2 HDAC2 HS3ST5 INCA1 KCNJ1 KDM1B KIF1C LIFR LIN28B LYPD1 MARCKS MC3R MED11 MINK1 MPPED2 NT5E NUP153 ORC3 PLD2 POPDC1 PRDM11
PRDM13 PREP RABEP1 RNF144B RNF167 SCIMP SIM1 SLC25A11 SLC35A1 SLC35F5 SLC39A9 SMIM8 SNX14 SPAG7 SYNCRIP SYT13 TM4SF5 TP53I11 TSHZ3 TSPAN18 USP45 ZFP3 ZFP36L1 ZMYND15 ZNF292
